Organism: Xenopus tropicalis
Source: Gene Ontology annotations
Aspect: biological process
Evidence codes: IBA biological aspect of ancestor; IEA electronic annotation

Genes annotated directly (1):
- cyb5r4 (cytochrome b5 reductase 4): involved in, IBA

Genes annotated directly: acts upstream of or within, IEA (6):
- ccs
- LOC100495179 (uncharacterized LOC100495179)
- nox4 (NADPH oxidase 4)
- sod1
- sod2
- sod3

Further genes annotated to more specific terms (17):
- cyba (cytochrome b-245 alpha polypeptide)
- cybb (cytochrome b-245, beta polypeptide)
- duox1 (dual oxidase 1)
- duox2 (dual oxidase 2)
- LOC101733866 (NADPH oxidase organizer 1-like)
- ncf1 (neutrophil cytosolic factor 1)
- ncf2 (neutrophil cytosolic factor 2)
- ncf4 (neutrophil cytosolic factor 4)
- nox1 (NADPH oxidase 1)
- nox5 (NADPH oxidase, EF-hand calcium binding domain 5)
- noxa1 (NADPH oxidase activator 1)
- noxo1 (NADPH oxidase organizer 1)
- noxo1.2 (NADPH oxidase organizer 1 gene 2)
- prdx1 (peroxiredoxin 1)
- prdx2 (peroxiredoxin 2)
- sh3pxd2a (SH3 and PX domains 2A)
- sh3pxd2b (SH3 and PX domains 2B)

GO term: superoxide metabolic process
The chemical reactions and pathways involving superoxide, the superoxide anion O2- (superoxide free radical), or any compound containing this species.
Identifier: GO:0006801
Synonyms: oxygen free radical metabolic process; oxygen free radical metabolism; superoxide free radical metabolic process; superoxide free radical metabolism; superoxide metabolism
Parent terms: is a reactive oxygen species metabolic process
Child terms with annotated genes: removal of superoxide radicals (5); superoxide anion generation (16)
